Organism: Homo sapiens
Source: Enrichr library Orphanet Augmented 2021
Set type: genes associated with a disease
Resource: http://www.orphadata.org/

Genes (101):
HBBP1, CABP5, PF4, MPIG6B, HBA2, TREML1, DEFA3, PTCRA, DPEP2, PPBP, CFP, NFE2, CASS4, KEL, C3orf86P, MCEMP1, HEMGN, TSPAN32, HBA1, PF4V1, ITGA2B, NKG7, SLC25A37, CXCR1, FCN1,
CEACAM4, CEBPE, DDX11L10, OR2W3, GATA1, CXCR2P1, MS4A3, CR1L, PGLYRP1, HBB, KLF1, PRAM1, SLC4A1, TREML2, GRAP2, CA1, FCGR3B, HBM, RNASE2, SOFU1, LILRA1, CXCR2, GFI1B, AHSP, GYPA,
LY6G6F, TRIM10, IFIT1B, FCER1A, GYPB, DEFA4, HBD, C11orf21, SPTA1, ADGRE3, MYL4, HDC, UBASH3A, CSF3R, DEFA1B, LY6G6E, EPB42, ALAS2, TAL1, RHAG, SLFN14, DEFA1, RASGRP4, PROK2, HBG1,
CMTM2, LGALS12, TUBB1, HBQ1, R3HDM4, BTK, GP9, RGS18, HBZ, P2RX1, CEACAM3, CLC, HBG2, LYL1, AQP10, ADGRG3, S100A12, FAM30C, ACRBP, CLEC12A, IL18RAP, RNASE3, GAPT, CLEC1B, TRIM58,
PADI4

Gene set: X-linked dyserythropoietic anemia with abnormal platelets and neutropenia ORPHA:363727
